# cell junction assembly

Organism: Homo sapiens
Source: miEAA, miRPathDB GO Biological process mature

microRNAs (49):
hsa-miR-1-3p, hsa-miR-1179, hsa-miR-124-3p, hsa-miR-126-3p, hsa-miR-128-1-5p, hsa-miR-133a-5p, hsa-miR-133b, hsa-miR-135a-5p, hsa-miR-138-5p, hsa-miR-144-5p, hsa-miR-145-5p, hsa-miR-146a-5p, hsa-miR-148a-3p, hsa-miR-152-3p, hsa-miR-153-3p, hsa-miR-155-5p, hsa-miR-182-5p, hsa-miR-18a-5p, hsa-miR-199a-5p, hsa-miR-200a-3p, hsa-miR-200b-3p, hsa-miR-200c-3p, hsa-miR-203a-3p, hsa-miR-205-5p, hsa-miR-206,
hsa-miR-218-5p, hsa-miR-22-3p, hsa-miR-23a-3p, hsa-miR-29a-3p, hsa-miR-29b-3p, hsa-miR-29c-3p, hsa-miR-3201, hsa-miR-34b-5p, hsa-miR-429, hsa-miR-4497, hsa-miR-4505, hsa-miR-451a, hsa-miR-4791, hsa-miR-506-3p, hsa-miR-5787, hsa-miR-605-5p, hsa-miR-6132, hsa-miR-615-3p, hsa-miR-630, hsa-miR-6836-5p, hsa-miR-6877-5p, hsa-miR-744-5p, hsa-miR-9-5p, hsa-miR-92a-3p
